ALG2-CDG
Homo sapiens, Orphanet rare diseases and associated genes

A form of congenital disorders of N-linked glycosylation characterized by iris coloboma, cataract, infantile spasms, developmental delay and abnormal coagulation factors. The disease is caused by loss-of-function mutations in the gene ALG2 (9q31.1). Transmission is autosomal recessive.

Identifier: ORPHA:79326
Parent terms: is a Disorder of protein N-glycosylation; is a Congenital disorder of glycosylation with epilepsy as a major feature; is a Rare syndromic intellectual disability without multiple congenital anomalies/dysmorphic syndrome; is a Metabolic disease with cataract; is a Congenital disorder of glycosylation with hepatic involvement

Associated genes (1):
- ALG2 (ALG2 alpha-1,3/1,6-mannosyltransferase): disease-causing germline mutation(s) (loss of function), PMID:20301507
